Organism: Homo sapiens
Source: Harmonizome dataset GO Molecular Function Annotations 2023
Set type: molecular function
Association: gene-molecular function associations from curated gene annotations
Measurement: association by literature curation

Genes (37):
- ARAP2 (ArfGAP with RhoGAP domain, ankyrin repeat and PH domain 2)
- CYTH3 (cytohesin 3)
- ADAP2 (ArfGAP with dual PH domains 2)
- PHLDA3 (pleckstrin homology like domain family A member 3)
- MYO1B (myosin IB)
- MAPKAP1 (MAPK associated protein 1)
- ARAP1 (ArfGAP with RhoGAP domain, ankyrin repeat and PH domain 1)
- HIP1R (huntingtin interacting protein 1 related)
- ADAP1 (ArfGAP with dual PH domains 1)
- PARD3 (par-3 family cell polarity regulator)
- ARHGAP9 (Rho GTPase activating protein 9)
- FUNDC2 (FUN14 domain containing 2)
- COMMD1 (copper metabolism domain containing 1)
- FCHSD2 (FCH and double SH3 domains 2)
- GBF1 (golgi brefeldin A resistant guanine nucleotide exchange factor 1)
- GAB2 (GRB2 associated binding protein 2)
- PLEKHB2 (pleckstrin homology domain containing B2)
- MYO1G (myosin IG)
- WASHC2C (WASH complex subunit 2C)
- ARAP3 (ArfGAP with RhoGAP domain, ankyrin repeat and PH domain 3)
- OGT (O-linked N-acetylglucosamine (GlcNAc) transferase)
- JPH2 (junctophilin 2)
- RAG2 (recombination activating 2)
- BTK (Bruton tyrosine kinase)
- PLA2G4E (phospholipase A2 group IVE)
- FERMT2 (FERM domain containing kindlin 2)
- AKT1 (AKT serine/threonine kinase 1)
- MYO10 (myosin X)
- KIF16B (kinesin family member 16B)
- DAPP1 (dual adaptor of phosphotyrosine and 3-phosphoinositides 1)
- RACGAP1 (Rac GTPase activating protein 1)
- ZFYVE1 (zinc finger FYVE-type containing 1)
- OBSCN (obscurin, cytoskeletal calmodulin and titin-interacting RhoGEF)
- ANXA8 (annexin A8)
- IQGAP1 (IQ motif containing GTPase activating protein 1)
- IQGAP2 (IQ motif containing GTPase activating protein 2)
- ZFYVE16 (zinc finger FYVE-type containing 16)

Gene set: phosphatidylinositol-3,4,5-trisphosphate binding
Interacting selectively and non-covalently with phosphatidylinositol-3,4,5-trisphosphate, a derivative of phosphatidylinositol in which the inositol ring is phosphorylated at the 3', 4' and 5' positions. (Gene Ontology, GO_0005547)
Link: http://amigo.geneontology.org/amigo/term/GO:0005547
